Transcription factor: ZNF563 (zinc finger protein 563)
Species: Homo sapiens
Database: ChEA3 tissue library, circulatory
Content: genes co-expressed with the factor in samples of this tissue

Co-expressed genes (300):
SPATA4, FUT9, TMEM209, BSND, MED12L, NUDT6, SETD4, AC005176.2, NUBPL, KLK11, NOS2P3, DUSP19, NR6A1, C10orf67, UBE2D4, TDRD12, TRAPPC2, FAM76A, CRIPTO3, RP11-643G16.4, MEIOC, AICDA, CEP41, RP11-179A10.2, TLR10,
ANKRD42, AC136289.1, TTPA, SLC7A9, ABC7-42418200C9.1, STK31, KCNJ16, DENND10, ARL6, EIF3EP2, POU2F3, EIF4E, PLA2G4D, ZNF385C, AC000367.1, EFCAB11, RP11-484L7.1, TMEM68, SEC61A2, CCDC158, ZNF835, CHDH, CNDP1, U2AF1L4, SLC30A4,
TPM4P1, DLX6, BCORP1, C5orf15, CTSW, ZNF286B, TMPPE, LPIN3, BCL2L14, RP11-480I12.9, AC003045.1, AC006133.3, AC012497.2, AC073987.2, BPY2, BPY2B, BPY2C, CA5AP1, CTB-14A14.1, CTD-2526A2.6, DEFB128, DUSP21, GPM6BP3, GSTA6P, IGLVV-66,
LRRC34P1, MARK2P12, MED15P4, MTCO2P25, MTND4LP10, MTND4P18, OR2AH1P, OR2T27, OR4A2P, OR4G4P, PIGPP4, RP1-32I10.11, RP1-37N7.6, RP11-113D6.9, RP11-159K7.1, RP11-169E6.3, RP11-268P4.2, RP11-419C19.1, RP11-432M8.17, RP11-536P16.8, RP11-655G22.2, RP11-775E10.1, RP11-983G14.2, RP13-34L8.7, RPSAP34,
TBC1D3P4, TP53TG3GP, TRIM60P15, TUBB4BP4, VN1R34P, WI2-88277B6.1, UQCRHL, AC007040.11, RPL23AP87, RP11-10F11.3, KRT17P6, STPG1, MTPAP, IGKV2D-38, IGLJ4, IGLV3-29, RP11-1072N2.4, RP11-1315F8.2, RP11-132E11.3, RP11-168P6.2, RP11-322N21.2, RP11-336A10.7, RP11-353J17.3, RP11-380I20.2, RP11-657G5.2,
RP11-813B8.2, SLC25A18P1, SQSTM1P1, ELOCP14, ELOCP7, CST9LP1, LCE6A, RP11-554D14.5, RP11-69A21.2, SLC3A1, IGHV3OR16-9, C1orf167, TTC22, SLC30A7, PGBD5, AC016907.2, ARHGAP42P3, CKBP1, OR4R3P, PHB1P14, PPATP2, RP11-229C3.4, RP11-453N3.1, RP11-768G3.1, XXBAC-BPGBPG34I8.2,
AARS1P1, ABC12-47043100G14.2, ABHD17AP7, AC003958.6, AC004062.2, AC004866.1, AC005040.3, AC005042.1, AC005176.1, AC005176.3, AC005178.1, AC005626.3, AC005741.2, AC005777.3, AC005794.1, AC006070.12, AC006133.7, AC006328.1, AC006328.9, AC006335.10, AC006390.4, AC006499.9, AC007115.3, AC007322.1, AC007322.3,
AC007322.5, AC007742.3, AC007967.2, AC007967.4, AC008622.1, AC008641.1, AC008984.7, AC009161.1, LINC03052, AC009237.6, AC009477.7, AC009480.4, AC009491.1, AC009892.2, AC009947.5, AC009969.1, AC010086.5, AC010141.1, AC010141.6, AC010141.8, AC010154.2, AC010518.2, AC010518.3, AC011233.2, AC011380.1,
AC012005.2, AC012075.1, AC012363.1, AC013410.2, AC013442.1, AC015818.6, AC016734.1, AC018696.4, AC018880.1, AC018902.1, AC019185.3, AC022210.1, AC023274.4, AC023274.6, AC024082.3, AC026449.1, AC027124.2, AC027124.3, AC053503.2, AC055866.1, AC062016.3, AC063956.1, AC063956.2, AC068287.1, AC069499.1,
AC073130.2, AC073464.6, AC078974.2, AC087499.8, AC087651.1, AC090955.5, AC091069.1, AC091304.1, AC092170.1, AC092601.1, AC092628.3, AC097463.2, AC097499.2, AC098784.1, AC103563.3, AC103563.6, AC104581.1, AC105009.1, AC106901.1, AC112719.1, AC114755.2, AC126407.1, AC127391.3, AC133104.2, AC136616.3,
AC137675.1, AC138623.1, AC171558.2, ADAM20P3, AF196972.10, AF228730.5, AF238380.8, AGPAT5P1, AL031601.4, AL049872.1, AL135842.1, AL138751.1, AL158839.1, AL162426.1, AL356135.1, AL591704.7, AL645922.1, AP000244.11, AP000350.8, AP000567.27, AP000648.3, AP000705.6, AP000859.4, AP001506.1, AP001888.1,
AP006294.2, AP1B1P2, APOOP3, ARAFP1, ARAFP2, ARAFP3, ARL2BPP7, ARL2BPP8, ARL5AP1, ATP5MC1P8, ATP6V0E1P4, B3GNT2P1, BCRP9, BNIP3P31, BOD1P2, BOLA3P1, BPY2DP, BRD9P1, BRK1P2, BRWD1P1, BRWD1P2, BTBD7P2, BTG4P1, BUB1P1, C1QL1P1
